# Apoptosis

Organism: Rattus norvegicus
Source: miEAA, KEGG mature

microRNAs (32):
rno-let-7a-5p, rno-let-7d-5p, rno-let-7i-5p, rno-miR-1-3p, rno-miR-106b-5p, rno-miR-133a-3p, rno-miR-146a-5p, rno-miR-151-5p, rno-miR-15b-5p, rno-miR-16-5p, rno-miR-181a-5p, rno-miR-199a-5p, rno-miR-21-5p, rno-miR-221-3p, rno-miR-222-3p, rno-miR-24-3p, rno-miR-290, rno-miR-29a-3p, rno-miR-29c-3p, rno-miR-30a-5p, rno-miR-30b-5p, rno-miR-30c-1-3p, rno-miR-30c-5p, rno-miR-34a-5p, rno-miR-350,
rno-miR-384-5p, rno-miR-499-5p, rno-miR-672-5p, rno-miR-7a-5p, rno-miR-7b, rno-miR-98-5p, rno-miR-9a-5p
